Organism: Homo sapiens
Source: miEAA, GO Annotations indirect mature

microRNAs (15):
hsa-miR-6756-3p hsa-miR-513c-3p hsa-miR-140-5p hsa-miR-155-5p hsa-let-7f-5p hsa-miR-3606-3p hsa-miR-6845-3p hsa-miR-4768-5p hsa-miR-3127-3p hsa-miR-6809-3p hsa-miR-548c-3p hsa-miR-513a-3p hsa-miR-6833-3p hsa-miR-6873-3p hsa-miR-6832-3p

microRNA set: galactosylceramide catabolic process (GO:0006683)
